GO term: oxytocin receptor binding
Species: Mus musculus
Database: Gene Ontology annotations
Description: Binding to an oxytocin receptor.
Identifier: GO:0031855
Parent terms: is a G protein-coupled receptor binding
Aspect: molecular function
Evidence codes: IBA biological aspect of ancestor; IEA electronic annotation; ISO sequence orthology

Genes annotated directly (1):
- Oxt (oxytocin): enables, IBA; ISO; IEA
